# ZNF584

Organism: Homo sapiens
Source: miEAA, NPInter mature

microRNAs (14):
hsa-miR-4292, hsa-miR-608, hsa-miR-1260b, hsa-miR-609, hsa-miR-759, hsa-miR-130b-3p, hsa-miR-130a-3p, hsa-miR-454-3p, hsa-miR-602, hsa-miR-301b-3p, hsa-miR-1293, hsa-miR-301a-3p, hsa-miR-106a-3p, hsa-miR-4295
